# PD180659

Organism: Homo sapiens
Source: Probes & Drugs

Targets (6):
- ADRA2B (adrenoceptor alpha 2B): biochemical pActivity 7.28
- ADRA2C (adrenoceptor alpha 2C): biochemical pActivity 7.28
- MAOB (monoamine oxidase B): biochemical pActivity 9.05
- MAOA (monoamine oxidase A): biochemical pActivity 9.05
- NISCH (nischarin): biochemical pActivity 9.0; cellular pActivity 6.15
- ADRA2A (adrenoceptor alpha 2A): biochemical pActivity 7.28
